Organism: Homo sapiens
Source: Enrichr library Rummagene signatures
Set type: gene sets mined from supplementary tables of open-access papers
Resource: https://rummagene.com/

Labelled up (181):
MEGF9, CHL1, SPATA7, PLXNB1, SEZ6L, JUN, SERPINE1, MANBA, SLC7A11, AKTIP, ZDHHC23, VEGFC, NMNAT2, TTLL1, TBC1D17, ITPR1, DDR1, RNF43, ARRDC3, BCL9L, GFPT2, SLC12A1, ENTREP1, ADRA2C, CELSR3,
TPRG1L, TMEM163, SLC9A3, PBXIP1, PRKCZ, IL16, ZYX, FAM178B, SPRY4, LRFN3, KIF27, ATP13A2, RERE, PRSS16, PITPNC1, IGLON5, SPACA9, GOLGA7B, ADAP1, ID1, MFSD12, TBCEL, APCDD1, ALCAM, LHFPL6,
RAG1, OTULINL, MYH9, CYP24A1, FAM135B, IL24, SBK1, GXYLT2, CYFIP2, DUSP8, DYRK1B, PIK3R2, SLC7A8, GLI3, FGF1, CTSB, SLC25A20, TMEM80, SSH1, MICAL2, WDR19, LFNG, ULBP1, NFATC2, ABHD2,
CNR1, SPACA6, TEC, NOXA1, PMEPA1, IQCK, REXO1, TRAPPC9, CXCL14, NECTIN1, LIF, KCNS3, OMG, SOCS2, ZAP70, PDGFB, TBC1D19, TSC22D1, PDP1, SPOCD1, FIBCD1, TUBB2B, PTCH1, ACTN1, TMEM8B,
ID2, AOPEP, BMF, GLIS2, EVI5L, TSHZ2, FRAS1, CYP2U1, NKD1, MACROD2, BCL6, LRRIQ1, BASP1, HCN2, GABRG3, BCAT2, OGDHL, NANOS1, OTUD7A, PLEKHF1, NRCAM, MCOLN3, ULBP2, SMAD3, TMEM86A,
LRRC7, RNF217, COL16A1, NFE2L3, LMO2, HABP4, DOK6, SHC4, BIK, GNAL, SDC2, MPPED2, FOXP2, NPAS3, ZMIZ2, JHY, ROPN1L, DDAH1, HAP1, MAP2, TGFBI, FAM171B, MAMLD1, INKA2, CCN1,
COLGALT2, CYP1A1, SMPD1, CD101, RASGRF1, ANKEF1, COL13A1, MIMS2, CLIP4, COL22A1, CEP19, DLX2, AMOTL2, EXPH5, CADPS, SLC24A4, ASB2, TRAF1, MARCHF8, ARHGEF3, MKRN3, GNG7, RIN2, SLC2A8, CDK15,
C1QTNF1, ULBP3, ABHD4, ZNRF3, SLC1A3, MSRB2

Gene set: PMC4595011-pgen.1005555.s002.xlsx-MITF UP In 30kb-Gene Name
Study: PMC4595011
